Disease: Leber congenital amaurosis 4
Species: Rattus norvegicus
Database: Rat Genome Database disease ontology annotations
Description: A Leber congenital amaurosis that is characterized by a relatively severe phenotype, with maculopathy and marked bone-spicule pigmentary retinopathy in most and keratoconus and cataract in a large subset and that has material basis in mutation in the AIPL1 gene on chromosome 17p13.
Identifier: DOID:0110332
Synonyms: amaurosis congenita of Leber, 4; LCA4; Leber congenital amaurosis, type 4
Parent terms: is a autosomal recessive disease; is a Leber congenital amaurosis
Evidence codes: ISO sequence orthology; ISS sequence or structural similarity

Genes annotated directly (1):
- Aipl1 (AIP like 1 HSP90 co-chaperone): ISO from CTD; ISO from OMIM; ISO from ClinVar PMID:10615133; 1 more
